# regulation of type II interferon-mediated signaling pathway

Organism: Gallus gallus
Source: Gene Ontology annotations
Aspect: biological process
Evidence codes: IBA biological aspect of ancestor

Any process that modulates the rate, frequency or extent of an interferon-gamma-mediated signaling pathway.

Genes annotated directly (1):
- CDC37 (cell division cycle 37): involved in, IBA

Further genes annotated to more specific terms (7):
A0A8V0ZF08, A0A8V0ZUP5, NLRC5, OTOP1, PARP9, PTPN2, TXK

Identifier: GO:0060334
Synonyms: regulation of immune interferon signaling pathway; regulation of interferon-gamma-mediated signaling pathway; regulation of interferon-gamma-mediated signalling pathway
Parent terms: is a regulation of cytokine-mediated signaling pathway; is a regulation of response to type II interferon
Regulates: regulates type II interferon-mediated signaling pathway
Child terms with annotated genes: positive regulation of type II interferon-mediated signaling pathway (3); negative regulation of type II interferon-mediated signaling pathway (4)
